# positive regulation of wound healing

Organism: Sus scrofa
Source: Gene Ontology annotations
Aspect: biological process
Evidence codes: IEA electronic annotation; IMP mutant phenotype; ISS sequence or structural similarity

Any process that increases the rate, frequency, or extent of the series of events that restore integrity to a damaged tissue, following an injury.

Genes annotated directly (2):
- ANXA1 (annexin A1): involved in, IEA; ISS
- ARHGEF2 (Rho/Rac guanine nucleotide exchange factor 2): involved in, IMP PMID:23389627

Genes annotated directly: involved in, IEA (17):
- DSC2 (desmocollin 2)
- INSL3 (insulin like 3)
- PRKCE (protein kinase C epsilon)
- ARFGEF1 (ADP ribosylation factor guanine nucleotide exchange factor 1)
- TINCR (TINCR ubiquitin domain containing)
- CLDN1 (claudin 1)
- HBEGF (heparin binding EGF like growth factor)
- ITGB1 (integrin subunit beta 1)
- CLEC7A (C-type lectin domain containing 7A)
- KANK1 (KN motif and ankyrin repeat domains 1)
- DUOX1 (dual oxidase 1)
- TMEM97 (transmembrane protein 97)
- MYLK (myosin light chain kinase)
- CCN4 (cellular communication network factor 4)
- ADRA2A (adrenoceptor alpha 2A)
- DMTN (dematin actin binding protein)
- ACTG1 (actin gamma 1)

Further genes annotated to more specific terms (18):
- APOH (apolipoprotein H)
- EMILIN2 (elastin microfibril interfacer 2)
- ENPP4 (ectonucleotide pyrophosphatase/phosphodiesterase 4)
- F12 (coagulation factor XII)
- F2 (coagulation factor II, thrombin)
- F2R (coagulation factor II thrombin receptor)
- F3 (coagulation factor III, tissue factor)
- FERMT1 (FERM domain containing kindlin 1)
- FERMT2 (FERM domain containing kindlin 2)
- FOXC2 (forkhead box C2)
- HPSE (heparanase)
- HRG (histidine rich glycoprotein)
- MTOR (mechanistic target of rapamycin kinase)
- NFE2L2 (NFE2 like bZIP transcription factor 2)
- SERPINE1 (serpin family E member 1)
- SERPINF2 (serpin family F member 2)
- THBS1 (thrombospondin 1)
- XBP1 (X-box binding protein 1)

Identifier: GO:0090303
Parent terms: is a regulation of wound healing; is a positive regulation of response to wounding
Regulates: positively regulates wound healing
Child terms with annotated genes: positive regulation of blood coagulation (13); positive regulation of vascular wound healing (2); positive regulation of wound healing, spreading of epidermal cells (3)
